# cardiac muscle cell contraction

Organism: Homo sapiens
Source: miEAA, miRPathDB GO Biological process mature

microRNAs (2):
hsa-miR-1-3p hsa-miR-133a-3p
